Organism: Homo sapiens
Source: miEAA, miRWalk GO mature

microRNAs (13):
- hsa-let-7a-5p
- hsa-let-7b-5p
- hsa-miR-103a-3p
- hsa-miR-106b-5p
- hsa-miR-16-5p
- hsa-miR-17-3p
- hsa-miR-193b-3p
- hsa-miR-19b-3p
- hsa-miR-324-5p
- hsa-miR-423-3p
- hsa-miR-744-5p
- hsa-miR-877-5p
- hsa-miR-96-5p

microRNA set: GO0009086 methionine biosynthetic process
